Gene set: myoblast development (GO:0048627)
Species: Drosophila melanogaster
Database: FlyEnrichr library GO Biological Process GeneRIF
Set type: genes linked to the term through PubMed papers that mention both

Genes (14):
dia Myc CycE Mmp1 vg SCAR N ewg Delta foi lbe arm Mmp2 wg
